GO term: mitochondrial promoter sequence-specific DNA binding
Species: Aspergillus nidulans FGSC A4
Database: Gene Ontology annotations
Description: Binding to a DNA region that controls the transcription of the mitochondrial DNA.
Identifier: GO:0001018
Parent terms: is a transcription cis-regulatory region binding
Aspect: molecular function
Evidence codes: IBA biological aspect of ancestor

Genes annotated directly (1):
- ANIA_07609 (DNA-directed RNA polymerase): enables, IBA
